TAN 1364B
Homo sapiens, Probes & Drugs

Targets (6):
- ACP1 (acid phosphatase 1): cellular pActivity 5.07
- CDC25B (cell division cycle 25B): cellular pActivity 4.91
- FTL (ferritin light chain): biochemical pActivity 4.85
- MAPT (microtubule associated protein tau): biochemical pActivity 4.55
- PTPN1 (protein tyrosine phosphatase non-receptor type 1): biochemical pActivity 4.84; cellular pActivity 6.16
- RECQL (RecQ like helicase): biochemical pActivity 4.45
